# GO0090170 regulation of golgi inheritance

Organism: Rattus norvegicus
Source: miEAA, miRWalk GO mature

microRNAs (1):
rno-miR-290
